Phenotype: hypercapnia
Species: Rattus norvegicus
Database: Rat Genome Database, Mammalian Phenotype annotations
Description: elevated concentration of CO2 in the blood, alveoli or other tissues resulting in the increased pressure of this component of body gases
Identifier: MP:0002318
Synonyms: increased partial CO2 level
Parent terms: is a abnormal carbon dioxide level

Genes whose perturbation gives this phenotype (1):
- Kcnj16 (potassium inwardly-rectifying channel, subfamily J, member 16): PMID:30605394
